microRNA: hsa-miR-1911-5p
Species: Homo sapiens
Database: DIANA-TarBase v9

Targets supported by HITS-CLIP (94):
DIXDC1 HIRA PPAN SUV39H2 ACSL3 RTF2 ZNF800 CLTC SNX10 RTL10 ARFGEF1 DPYSL2 RAB5C ENSG00000289027 CCDC88A PGAP1 HEBP2 CAMTA1 RPLP0 FOXO3 XPOT P2RX5-TAX1BP3 FBN1 POP5 SLC35F5
ARL6IP5 ZFP36 KDM6A ZNF292 CSTPP1 SPRY4 CKAP5 ANAPC2 NOCT CCNI BCOR SECISBP2L GNL2 PLPP1 CSDE1 GNAI1 YWHAZ NOTCH3 KCNT2 DMPK MAGED1 KATNAL1 DUSP4 SEMA6D RPN2
TJP1 MATN2 UBR4 PPP4R3A CALM2 USP42 ATRX BSN GRB2 PGK1 SNAI2 HNRNPDL PPAN-P2RY11 ANGPT2 DCX IRF4 MRPL15 C21orf91 RPL31 HEXB PTPRF CYP51A1 GAPDH ZNF460 RBFOX2
PCNX2 MGAT2 RELCH RPS18 C22orf39 PHGDH NSG1 WDR26 SLC16A1 PATZ1 HECTD4 GPBP1 PRKG1 P2RX5 PHB2 DNAJC10 SLC35F3 EIF5A ANKRD12

Targets supported by HITS-CLIP, PAR-CLIP (12):
- PPP1R15B (protein phosphatase 1 regulatory subunit 15B)
- PAK2 (p21 (RAC1) activated kinase 2)
- ARPP19 (cAMP regulated phosphoprotein 19)
- EPRS1 (glutamyl-prolyl-tRNA synthetase 1)
- COP1 (COP1 E3 ubiquitin ligase)
- KIF2A (kinesin family member 2A)
- ARL4C (ARF like GTPase 4C)
- SYNE3 (spectrin repeat containing nuclear envelope family member 3)
- MED13 (mediator complex subunit 13)
- CALM1 (calmodulin 1)
- TASOR2 (transcription activation suppressor family member 2)
- ZFP91 (ZFP91 zinc finger protein, atypical E3 ubiquitin ligase)

Targets supported by PAR-CLIP (228):
RPS11, ENSG00000198211, FAM111A, RPS3, FOXP2, LRRC47, LMAN1, H4C11, SMG8, POLR2B, ZNF280D, EEF1A1, H4C2, RSL24D1, ARK2N, IMMT, GALNTL6, TMEM63A, JAK2, ANKRD17, FBXO21, AHCY, C1D, MPV17L2, C6orf62,
LTN1, LYRM4, ATF7IP, GTF2H1, GOPC, CSNK1G1, EPC1, MSI2, FAR2, MSL2, RNF38, MFF, KRTCAP2, LANCL2, AKAP10, ARPC5, NDUFC2, SLC25A46, SNX2, BRDT, RBSN, SELENOT, KLHL36, TM9SF3, KLHL26,
H1-3, CHERP, ASH1L, H2BC17, CLDN12, TERF2IP, JPT1, ENC1, TBC1D15, WDR82, PRPF19, RPL4, HUWE1, CELF1, USP8, CERS6, RMDN3, GFPT1, GPR107, SF3B1, SLC38A1, GOLGA1, CCDC102B, ZDHHC5, NEU3,
KLHL21, KDM7A, CS, JADE2, TRAPPC6B, ACTB, CAND1, HAX1, MORF4L1, NUCKS1, ENO1, PRDM15, GEMIN8, MRPS35, HLA-DRA, ARHGEF12, PACC1, STK38L, TMEM248, SFXN1, KLHDC3, PHKA1, S100PBP, ZNF639, ZFP36L2,
CNOT6, CAPRIN1, TLNRD1, SLC16A7, DNAAF5, ZNF574, SEC24C, SAMD8, PALS1, POF1B, HNRNPC, WNT2, SHC1, TAB2, ARIH2, EWSR1, IGF2BP3, MINDY2, EEF2, TNRC18, PHF12, CERK, PUF60, H3-5, ZSCAN25,
CAP1, TMEM64, DCTN4, H3-3B, FKBP3, LRRC8B, ABCE1, RBM26, VPS33A, ZBTB7B, DSTYK, FBXW7, UVSSA, RFC1, TNPO1, RTF1, ATF3, SBNO1, PATL1, EXO1, TRRAP, HNRNPA2B1, PTPN13, TTC1, BSDC1,
PFKL, SYPL1, NUFIP2, RAB5B, NME1, ANAPC13, OTUD4, PJA1, ATP2B4, PAFAH1B1, SSRP1, CENPK, ALG11, NDUFA8, RNF166, SHMT2, PSMD2, NBR1, POFUT1, DIAPH1, RBM43, RAB10, ZNF829, RPL15, ATAD2,
IPMK, PRKAB2, ZNF431, MIOS, WAC, RBM12, RAB11FIP2, NFATC3, NOTCH2, ZBTB41, DENND1B, AP3M1, ATXN7L3, NFIB, AP3M2, RAB3D, H2BC8, WDR75, MRPL37, CLASP1, ETV5, MKI67, SPEN, GANAB, TOMM70,
DARS1, GPRIN3, TP53INP1, EGR1, MDM2, GABPB1, SLC25A44, UBXN2A, TAOK1, MORC3, MRPL51, SINHCAF, CCNT2, INSIG1, IP6K1, NR3C1, PGRMC1, ATPAF1, MEAF6, NFIL3, ZNF100, ZNF473, CASK, ILK, VAMP3,
SPPL3, SMC1A, ITPK1
